Set: Leukemia, Large Granular Lymphocytic
Species: Homo sapiens
Database: Harmonizome dataset HuGE Navigator Gene-Phenotype Associations
Set type: phenotype
Association: gene-phenotype associations by automated GWAS curation
Measurement: genetic association by text-mining

Genes (8):
KIR3DL1, KIR2DS1, STAT3, KIR2DS2, KIR3DS1, KIR2DS3, KIR2DL5A, HLA-DRB1
